Organism: Rattus norvegicus
Source: miEAA, GO Annotations indirect mature

microRNAs (4):
rno-let-7d-5p rno-miR-132-3p rno-miR-203a-3p rno-miR-212-3p

microRNA set: response to ozone (GO:0010193)
